# ZNF274 (zinc finger protein 274)

Organism: Homo sapiens
Source: TFLink, small- and large-scale evidence

Targets (1098):
ABHD12B, SH3YL1, IFT80, NUDT3, C2CD3, RPL3L, AXDND1, ERMARD, DDX11, UBE3A, TTC9C, NR4A2, GLI1, PI4KA, IRAK4, AGR3, ZFYVE19, ERCC8, CCT7, RRAGA, DPH5, SLC25A48, LRPAP1, GPR161, EPB41L4A,
EPB42, SHOC1, VRK2, AGBL5, TCTN1, DBNL, CCDC78, NDUFS3, MFAP3, FOXO3, STARD13, TMCO1, TLCD4, DYNLT2, ACSM3, GPR137, NR2C2AP, LARP4, GPR108, MPPE1, RPLP1, MRM2, HERC1, MT-CYB, FLOT1,
CSF2RA, LMO7, ATPAF2, FPGS, ESPL1, PIGB, TCF12, NCKAP1L, SLC1A3, ITM2B, RLF, ACRBP, CLP1, NDUFA12, ACER3, PRMT9, NUSAP1, CYB561D1, LCN2, PHLDB1, ART4, SMARCC1, IL24, OAT, NASP,
TRBV6-2, RPS15, H1-4, DUSP12, GCM1, TENT5C, NOM1, TLCD4-RWDD3, HYPK, IGLV1-36, RNF32, SETD5, NAT10, GON4L, CDH6, MIP, PTPRN2, ZNF570, CPQ, IWS1, SMIM8, ZNF491, DKK3, HMGN4, KIAA0753,
RSPH3, ATP2A2, CARS2, TP53BP2, SGMS1, ZNF786, METTL26, DCAF5, ATP6V1B2, RPS6KB2, ZNF398, DCP2, GNA13, TRAPPC6B, POLE2, NDUFV1, TMEM9B, PKM, ANKRD13D, FYB1, EEF1G, RAD50, ATOSA, DYNC2I1, ERCC4,
THUMPD3, CALD1, NEIL1, SIX5, AFDN, LRP3, ZNF236, NOCT, ARHGDIA, GLB1, E2F3, AARD, C11orf21, GATB, CNTF, NTN4, DIAPH1, SLC25A13, SKIL, TTLL5, ELP2, SNAPIN, FAM114A2, PTRHD1, MYLIP,
STAMBP, PRPS2, UBLCP1, GTF2B, RNF144B, PUM1, NEDD1, AK9, ASPM, C1orf167, MRPL17, CYP11A1, CIAO1, SESN3, RAF1, TTLL3, CCDC71L, SQLE, ZNF791, MED15, ENAH, STIL, LRCH3, CNTRL, NT5C3A,
CPXM1, SPSB1, NTHL1, ZNF432, ZNF101, ZNF10, NDUFAF2, AKAP7, CDKN2A, INTU, TMEM127, LMNA, PACS1, NDST2, MGRN1, H2AC6, LBR, ZNF461, UTP14A, IBA57, STK31, FAM220A, FIBCD1, NME3, SLC25A37,
FANCA, DGKA, JPH3, PLPP2, DUSP11, MTMR2, TMEM248, DAP, SLC37A1, RASAL2, LIPC, KCTD3, MTRNR2L1, AKR7A2, MYO1H, NRSN1, NDUFAF4, ANKRD29, NAXE, CAPRIN2, SPACA5, RORA, ARHGAP5, SELENOS, H3C1,
EPB41, NBPF1, CROCC, QSOX2, M6PR, MRPS34, LONRF3, ALOXE3, PSMC6, USP9X, SMAD6, FARP1, C8orf88, CFL2, SCAMP5, GNA14, PIGW, MMP26, ENTPD2, KNL1, MID1, RPL17-C18orf32, NEK8, MADD, TBX19,
RNF145, LRRC27, ADAMTS13, C22orf39, CDYL2, CNBD2, PYM1, FAM13A, C1QTNF3, ACHE, ZBTB18, DROSHA, ASIC1, SACM1L, PAK2, TMEM219, DLGAP5, FARSA, ZNF484, STK3, SREK1IP1, PPP6R1, TRIM67, CEMP1, CENPU,
POLR3E, NCLN, GRHL1, MYO10, DTNB, CEPT1, FMC1, KCNQ2, PSMB7, VPS9D1, RC3H1, UGDH, ZNF354A, ZC3H6, USP49, RTF1, MRPL45, RITA1, HEBP1, TMEM167B, SERGEF, ANKRD24, RAB27A, ABI3BP, ABCB9,
ELMO2, CFAP69, ACYP1, ADGRB2, HECTD1, MRPS5, DDB2, ZNF317, PRH1, ZNF664, UIMC1, GPRC5A, ANKRD22, CABLES1, MYO15B, HES4, ZNF574, ZNF891, BBS9, RFLNA, KDM4C, FGF7, PECAM1, DCAF6, ILF3,
PRDX1, ZNF692, PHYKPL, SV2A, ACAP2, DRAM2, VPS26B, ZNF329, SIGLECL1, ILF2, NARS2, MAN2A2, ABL1, FASTK, TMEM183A, PRKDC, METTL25, SLC39A6, SLBP, DENR, BBS4, ANK3, NUF2, MKRN2, RABEP2,
SCUBE2, DORIP1, TBC1D28, RNF111, FJX1, MINDY4B, DTNA, STXBP5L, PAXIP1, FRMD5, ZRSR2P1, SRSF10, GHR, EIF2D, DAOA, SCG5, JUNB, FZR1, PPARGC1A, TBC1D2, TCF7L2, INO80B, ALG3, MITD1, PSMA3,
SEH1L, CENPS, ZNF737, HMGA1, ZNF701, SPTB, MEFV, ARIH2, RPL18A, MTERF1, ENPP5, SRP54, LCNL1, EML2, NOL7, PTGS2, ATPSCKMT, ZNF182, SLC39A13, KCNT2, TUBA4A, CAPN2, CRLF1, PCED1B, NCAPD3,
MICU1, PCNX1, FBH1, MYO1C, STEAP3, GTPBP3, ATF7IP, GTF3C2, PIEZO1, ZNF354B, MAS1L, ATAD2B, RSPH14, ZNF410, CAPS2, TRAF3IP3, CELA3A, SPAG4, GPR21, CD1E, RALGAPA1, FANCG, TNKS, FBXO4, SRR,
CCDC73, IPO13, DDB1, FAHD1, IDE, TNS2, FHL1, TP53, ZNF836, SPAG9, TMBIM6, PPP2R5D, TMEM87B, NET1, RNF224, YES1, REXO1, UBE2F, LETMD1, NUP188, MAPK1, GNA12, ZPLD1, FAAP100, ST8SIA1,
UBN2, LRRC40, BRME1, ZFAND4, PPP2R5C, MRPL57, FITM2, SRSF3, TMEM62, CD44, CHD2, OAZ2, SRSF5, ZNF490, LRRC36, TCF21, CCL18, KCTD19, NEUROD4, COMMD1, GPBP1L1, ACSL6, LIFR, FNDC3A, HDAC1,
LDHB, TRIP10, RTL10, PLAC8, CRYZ, ATRAID, MCCC1, SLC38A9, BRD9, WDR11, ISG15, CHTF8, SBF2, TMTC1, CHMP7, CACFD1, SUCO, ZNF839, MR1, GSN, SIRT3, RAB3GAP2, KIAA0319, NUP205, POLR2K,
MRTO4, ELK4, THSD8, KLHDC8B, PTGES2, NUP214, SLC75A1, ZNF276, EFL1, ZC3H7A, IER5L, XXYLT1, DDX23, ZNF554, ZNF430, DAPK2, ANGEL1, USP3, ZNF566, RIPOR3, APRT, GIPR, NFAT5, PTEN, URGCP,
PGLS, MAGEB6B, NOL8, ZNF525, LRRC19, MAP2K6, ADAM28, COL4A1, ATP6V1G3, SERPIND1, RHEB, UCK2, DNAAF5, DDX5, ZNF607, CARD10, AARSD1, ZFP69, BRD3OS, ZNF425, TMEM216, SCFD1, ZNF350, CEBPE, RNF130,
AOAH, DPM1, SCG3, PEX14, IDUA, LAMC3, MDM2, PCSK1, CYP3A5, NAIF1, GSDME, TRRAP, ANAPC15, POLL, RTN1, BDH1, BCAR3, TCP11L2, GEMIN8, CCNA2, LY96, FNBP4, ODAD1, MAN1B1, MLF2,
RHOT1, AP3M2, SV2B, GSTM3, BLM, MCRIP2, ZNF706, FKBP8, G2E3, NAMPT, PDIA4, DAPK1, SPTBN4, ANLN, SLC4A8, SSBP3, SPRY4, SLC35D2, EHBP1L1, TTC7B, PTPN6, SLC33A2, DIP2A, LSR, SVOP,
SOX6, UBA5, CNIH3, SERPINC1, FBXO22, ARRDC1, ITGA6, PDXDC1, SIRT1, RPL17, H2AC11, DNAJC17, ZFHX3, PDE4B, GLMP, HECW1, NUDT1, PGBD2, IGLC7, POLDIP3, GRWD1, TMEM225B, GSS, IL2RA, PSIP1,
WDR73, SAA2-SAA4, PDGFB, YLPM1, CCDC190, HNRNPC, SENP5, SPAG17, PPM1F, SLC45A2, MED13L, LRRC8C, MYO19, CHI3L2, SNRNP70, YAP1, DMRT1, DLGAP2, ABCB10, MSS51, MED26, DIAPH3, GPR139, RHBDD1, TULP2,
DPY19L4, CILK1, OR51Q1, HNF1A, ZSCAN10, TRPC6, NUBPL, HDAC6, PRDM4, DDX54, ADAM10, ABCC1, FAABTP, EHHADH, HTATIP2, ANKRD54, PRDM9, PDCD4, PPP3CC, TPR, BORCS7, SAP130, CHRNA5, CCT5, MUC6,
GPI, MND1, CRKL, ZNF875, HAGH, SLC38A4, FAM177A1, ANXA2R, FABP4, CCDC146, RBBP7, FAM76B, KRT20, AP3D1, APAF1, NCOA6, DSG2, ING3, MAT2B, NOL4, NXN, ARID2, PIWIL1, GFPT1, TAF11L14,
MTMR1, PABPC4, UBE2QL1, DDX55, PRDX2, ZNF180, HM13, CCDC77, TALDO1, ABCA3, ANAPC7, RUBCN, MAGI3, OSBPL3, NT5DC3, YTHDF1, RPS2, HBD, ST6GAL1, GLI2, PHIP, MAP1LC3B, PRMT5, CDK16, ZNF577,
MESP1, SKA3, KHDRBS3, TYW3, ADNP, RGL3, BRMS1L, INO80B-WBP1, IGLV8-61, MICU2, DLG1, RNASE11, RPL11, BRIP1, SEC63, IKZF4, TMEM212, UACA, HPX, PIK3IP1, TPD52, C2orf92, STPG4, GXYLT1, IL17A,
AKAP17A, CFDP1, SPPL3, TNRC6C, CDH10, ASB13, ZNF274, CBFA2T3, KRIT1, SEPTIN2, EMC1, CCNB1IP1, MIPOL1, RNF151, EMD, AHCYL2, RRAGC, AFG1L, UBIAD1, LTV1, PFKL, SRSF1, PTPRQ, CLRN1, EMC4,
MEIS3, BBOX1, GNLY, ZNF529, DEPDC4, PAN2, SLC22A2, MUC15, GNB1L, CPLANE1, MRPL20, PI16, SDE2, TP63, PCLO, SPATA1, PMFBP1, PDE4D, AIF1L, RERE, MYO16, RHOH, ZFX, UBAP2, UTS2B,
PTGER4, ZNF34, CENPK, TANC2, PTPRF, SIDT2, SERPINB6, MAML3, VPS41, PEX5L, TRIM6-TRIM34, EPS8, SSBP2, STIM1, PIGBOS1, CWC27, COPZ2, MRPL40, WDR33, PRDX5, HMCN1, TRIO, SLC7A6, EFCAB6, RDH5,
TRBV16, STK26, TAT, CYP1B1, ZNF808, CCNE1, ANP32B, SMG5, PARP10, TMPPE, RALGAPB, GYS1, DAB2, GSPT1, LDHD, TRAPPC14, RANBP9, CLMP, BICRAL, HDAC11, HMGXB3, ATG4D, MARCHF7, RMND5B, VPS18,
PRKAA1, ODC1, GANAB, PLSCR4, GPNMB, TMEM69, LSM11, MRPS24, MT-ND4, BIVM, RAB13, RAB40B, PLSCR2, HIPK1, GLS2, MLIP, MYOT, CREBBP, SMIM2, CDC26, THAP7, IL6ST, TFAP2A, MYNN, KIF2A,
NCKAP5L, NCOA3, OR4C3, ZNF879, FOSL1, PRKAB1, IMMP2L, ARPP21, RSRC2, IQGAP3, BTBD9, FAM177B, TET2, TTI2, MEX3C, DISP3, SEC13, TESMIN, SF3A3, H2BC4, BMERB1, SPTAN1, TRIM37, VASP, MDH2,
GDF15, ARHGEF12, MOGAT3, B4GAT1, BBC3, OR7A5, WNK1, RTTN, VSTM5, RDH14, IFT25, DRC9, PRKAR2B, KRT4, ZNF48, C9orf57, TERB2, C5orf63, ZCCHC2, HRH4, FHL2, PAXBP1, RAB11FIP1, SUPT3H, SMIM35,
EGR2, RPS6KC1, TPM1, TOP3B, YAF2, LMAN1, MTMR12, GARNL3, EIF3H, RPL7L1, LUZP1, CHST11, SUMF1, LYPD3, LZTR1, ATXN2, TIGD5, IQCH, FKBP14, BTAF1, GGNBP2, RRM1, DST, CCDC18, ARHGEF2,
IL40, SAA2, EFHB, SCYL1, INO80, IL20, HOMEZ, RTEL1-TNFRSF6B, NFKBIZ, SPANXB1, ARFRP1, MMUT, MT-ND1, SET, STYXL1, POLR1B, DNM2, QKI, CASP7, ZNF598, CDH9, PTK2, DTWD2, NCOA4, BPTF,
ZNF397, RGMB, WDCP, PPEF1, RELL1, ZNF420, ZNF43, ABCF1, RIPK2, S100Z, CPAMD8, PANK1, CCDC69, HMGCS2, RNF19A, UBALD1, BZW2, STXBP2, DNAJC5B, MALT1, SNX29, GNB5, CERCAM, MARCHF6, DNAJB2,
FAM174A, RNF10, SPRR1B, NID2, WSB1, FBN2, PDE4A, ZNF286A, JPT1, PSMB5, RO60, BST2, ZNF704, C15orf61, ZMYM4, KMT2D, SEC23A, ZNF487, TMEM14B, GFM1, GTF2IRD1, UBXN2A, UBE2F-SCLY, SNRPG, LRRC37B,
C21orf58, HNRNPH3, SEMA4B, ANKRD11, RAD51B, ZNF324, MRFAP1L1, DYNLT4, CLDN10, PSMD13, AHCTF1, TSPOAP1, ADCY2, RAB3IP, ERMAP, COQ10B, HMX3, POLG, PHF14, RHOBTB3, TNFSF4, FMO5, SPTLC2, PHC3, PLD1,
ASB6, SLC44A2, BASP1, HACD2, RDH13, ANKRD55, HVCN1, STRBP, TRIM7, DERPC, MRPL48, ZNF555, ARMC2, ACBD6, RABGAP1L, FBXO34, MIGA1, FKBPL, RAPGEFL1, PRC1, CFAP57, TPP2, GTPBP2, ZSCAN2, TRAPPC12,
KLF6, CENPQ, AHRR, SERINC4, ARNT, DENND1B, NDUFB10, MAT2A, WDR27, ZFAND6, IER5, SIPA1L1, PPM1B, XYLT2, MATCAP2, H1-10, RFX1, RPL22, ZNF613, OR52H1, ZIC1, CYREN, NFIB
